DGIdb Drug Targets 2026
Organism: Homo sapiens
Source: Harmonizome
Sets of proteins targeted by drugs by data aggregation

## CB-189625
Genes: TRPA1

## OXPRENOLOL
Genes: ADRB1, ADRB2

## ROEMERINE
Genes: CASP7, CASP6, APAF1, RAB9A, POLB

## MIPSAGARGIN
Genes: ATP2A3, ATP2A2, FOLH1, ATP2A1

## METARAMINOL BITARTRATE
Genes: ADRA1B, ADRA1D, ADRA1A

## NERVIANO
Genes: AURKA, AURKB

## TRIBUTYRIN
A triglyceride obtained by formal acylation of the three hydroxy groups of glycerol by butyric acid. (Chemical Entities of Biological Interest Ontology, CHEBI_35020)
Genes: XRCC5, TAS2R14, ANPEP, LDLR, RARA

## PELCITOCLAX
Genes: BCL2L1, BCL2

## 6BIO
Genes: EPHX2, PTGES, ALOX5

## B-9430
Genes: BDKRB2, BDKRB1

## MANGIFERIN
A C-glycosyl compound consisting of 1,3,6,7-tetrahydroxyxanthen-9-one having a beta-D-glucosyl residue at the 6-position. (Chemical Entities of Biological Interest Ontology, CHEBI_6682)
Genes: AKR1B1

## NS-49
Genes: ADRA1B, ADRA1D, ADRA1A

## QUINAPRILAT
Genes: ACE

## CLOCORTOLONE
Genes: PLA2G1B, ANXA1, NR3C1

## RECOMBINANT INTERFERON ALFA
Genes: DNTT, EPO, HNF4A, RARA, MYC, CXCL8

## MIVACURIUM
Genes: BCHE, CHRNA2, CHRM2

## B-9858
Genes: BDKRB1

## MINOPAFANT
Genes: PTAFR, AR

## CHLORFENAPYR
Genes: RXRA, PPARG, TP53, AR

## XANTHINE
A purine nucleobase found in humans and other organisms. (Chemical Entities of Biological Interest Ontology, CHEBI_15318)
Genes: ADORA2B

## DAPTOMYCIN
Genes: ABCB1

## ACYCLOVIR
An oxopurine that is guanine substituted by a (2-hydroxyethoxy)methyl substituent at position 9. (Chemical Entities of Biological Interest Ontology, CHEBI_2453)
Genes: DNTT, SLC15A1, IL10, ABL1, RECQL

## RHO-TIA
Genes: ADRA1B

## CP-601927
Genes: CHRNA2, CHRNB2, CHRNA4

## C5A
Genes: C5AR2, C5AR1

## ELACRIDAR
Genes: ABCG2, ABCB1

## GDC-0152
Genes: BIRC7, BIRC3, BIRC2, XIAP, PTEN

## ZANSECIMAB
Genes: ANGPT2

## SPIRAPRIL HYDROCHLORIDE
Genes: ACE

## GUANYLIN
Genes: GUCY2C

